Organism: Homo sapiens
Source: Enrichr library Jensen DISEASES Curated 2025
Set type: genes associated with a disease
Resource: http://diseases.jensenlab.org/

Genes (33):
ANKRD11, CARD9, DLL3, ERAP1, ERAP2, FLNB, GDF3, GDF6, HES7, HLA-B, IL12B, IL17A, IL1A, IL1R1, IL1R2, IL23R, IL27, IL6R, LFNG, MEOX1, MESP2, MYH3, POP1, PTGER4, RIPPLY2,
SAA1, SAA2, SMARCAL1, STAT3, TBX6, TRAPPC2, TRPV4, TYK2

Set: SPINAL DISEASE
